Regulon: GTL1 binding targets (part 2 of 2)
Species: Arabidopsis thaliana
Database: Plant Cistrome DAP-seq (O'Malley et al. 2016)
Family: Trihelix
Product: GT-2-like 1
GEO sample: GSM1925680
Assay: DAP-seq on PCR-amplified, unmethylated leaf genomic DNA
Peaks: 19310
Target rule: peak summit from 1,000 bp upstream to 200 bp downstream of the gene start

Genes with a peak near their start, continued:
AT3G09980, AT5G44705, SPL4, AT1G68930, AT5G03435, AT3G14431, QRT3, AT5G14360, AT4G13261, AT1G62240, FHY3, AT1G05925, UTR2, 4CL5, AT2G24780, AT1G54840, AT1G54890, PPOX, AT3G57700, BSK8, RABE1e, AT5G19025, SRO4, AT3G58430, AT5G11325,
ATHB-15, AT5G11027, AT1G72010, AT5G64120, AT3G62970, PIE1, AT1G80280, AT1G54620, AT2G35680, HMG2, NAC044, AT1G23270, NRAMP2, AT2G42080, AT3G19940, AT3G14700, PPC2, AT3G09100, AT4G32860, AT3G14075, TOC75-IV, GolS2, AT1G76330, AT1G19230, AT5G02370,
AT5G54030, AT5G54790, MAA3, AT5G01430, PYL5, AT4G23500, MNP, AT5G39540, WCRKC1, AT5G40680, ATXR6, ELF5, CIPK16, NF-YB7, MIZ1, AT5G62510, AT1G05840, CLE16, AT5G39730, ERD7, FH8, AT2G45700, AT3G44760, AT2G34585, AT5G49960,
NAC3, BFT, BIP1, AT3G32036, AT5G09755, AT1G69460, AT4G11680, ACR10, SRS7, AT1G15610, AT2G44030, AT2G41830, ASPGB1, MIR866, ZF3, AT4G26990, AT3G15450, ST4B, AT5G11600, AT5G36960, TUB9, AT5G56240, OTS2, AT5G40140, AT1G53070,
AT4G01130, AT5G57565, SDR1, SDH4, AT2G19740, CPK17, WRKY64, AT3G06570, AHP3, AT2G45340, PMEI1, AT3G60680, EMB2756, AT1G75060, AT5G64490, AT1G02150, AT2G25430, AT5G07322, CNGC13, AT3G62010, TPS3, AT1G10350, AT1G75600, SFH3, AT5G43530,
AT4G29090, AT5G11080, AT3G46666, AT5G14370, MYB4, AT3G04900, CIPK20, PGDH, PR5K, AT1G04680, AT3G49307, TIP3;1, AT3G06270, AT5G20370, AT5G43000, GIS2, AT5G08055, AT5G22050, AT2G02890, RbcX1, MIR405a, AT1G70020, AT3G48745, AGP3, AT3G26470,
DEG10, FC1, AT4G08691, NARA5, AT2G33710, AT1G33710, AT4G34170, THE1, NF-YC8, AT3G17340, LCD1, RR10, AT5G63220, AT4G10290, EXPB2, AT4G08395, AT3G22920, MIR156c, CID11, AT1G55270, AT5G41470, DWF4, AT5G61140, ATM2, LTP5,
DOF2.4, LCR54, NAC090, AT4G01935, AT3G52790, AT1G35250, HMGB1, RPS13A, HTH, AT1G48912, AT2G15325, AT1G72820, AT2G20616, AIB, BLI, BXL3, AT2G40910, AT5G49440, PLC9, AT3G28880, AT5G39940, AT4G22000, AT1G29720, AT5G22810, CPK31,
AT3G20260, AT5G04420, AT2G10020, AT4G29035, RDM1, ZPR1, GH3.9, AT3G61920, AT2G46000, AT3G08620, IPK2a, ABCC10, WRKY55, AT1G32090, AT1G15170, SLD1, DRB5, SLK1, AT4G03170, GLYI4, PIS1, AT1G78400, AT5G47160, FOLB2, GAI,
AT1G68940, AT5G46990, AT4G26460, AT5G47710, WRKY71, AT5G53905, BRG2, AT5G55750, AT5G45790, RD21B, AT2G44250, AT2G32885, NIT3, TBL36, XRCC4, CDT1, scpl42, AT1G24200, AT1G52300, ARK2, AT5G48560, BOU, AT1G28395, FPA, AT3G15040,
DML3, AT2G42360, AT5G50012, AT2G26920, AT2G04800, AT3G54040, AT3G46300, LCR63, EXO70H1, AT4G23885, AT1G21740, AT1G13000, AT4G11690, AT5G48655, AGL23, AT1G11608, AT4G18590, ICK5, AAP3, AT5G42830, POP2, RPN12a, AT4G26550, AT1G69250, AT1G44760,
PAP29, SKL1, AT1G76450, SCL14, AT3G17080, AT3G53310, MORF6, AT5G24130, AT1G30755, AT4G03450, AT3G24840, CYP709B3, ILL5, AT3G14730, AT5G23430, AT5G11000, AT1G76965, AT1G48960, AT5G53050, AT2G30940, AT1G78410, RCF3, AT2G33780, AT1G67330, ENDO5,
AT1G20130, PRA1.G2, AT1G47389, AT2G46620, VAP27-1, AT2G36570, AT3G26040, AT3G23750, AT3G48490, AT5G53588, CYP706A6, AT3G17560, HAG1, AT5G63940, AT5G49540, AT5G35160, AT3G43260, AT1G11125, AT4G01040, AT1G26180, CLPP4, AT2G32500, AT4G23910, HVA22E, HMA1,
AT3G23530, AT5G37220, AT1G61065, AT5G52020, TLP6, APK2A, RAP74, AT5G52030, AT5G56060, AT4G10210, EMB1030, TYRDC, AT3G32904, EMB1241, AT1G29950, DCP2, AT3G46840, IQD14, AT4G02620, RLP38, AT4G02300, AT5G48060, AT3G49350, AT2G35030, PnsB5,
EC1.4, DRIP2, AT5G52420, MIR390a, AT5G32613, AT3G21100, MIR834, AT2G46050, FLK, AT5G17610, WRKY32, AT3G44570, AT3G06142, AT1G65830, AT1G34490, ARF4, AT4G24950, AT4G15160, RABG3E, AT3G15610, AT4G11910, AT1G33230, AT1G64140, AT5G57040, MYB67,
AT4G15890, PAPP2C, AT2G05530, AT4G30250, AT2G32350, AT1G14580, AT1G23910, RAD5, SS2, AT1G73200, AT5G44770, IREG1, AT1G61353, NUDT18, MIR164c, AT2G19080, AT2G13542, AT4G35987, TOC64-V, AT3G18350, STRS1, AT1G44674, AVP1, AT5G20450, AT3G22845,
HWI1, ZFWD1, MT2A, ATK2, AT3G58540, AT1G73510, PERK8, AT4G34800, AT5G45475, CEL3, scpl21, AT4G36840, TCH4, AT3G10974, AT3G58770, YKT61, IDD1, AT2G19280, AT1G08870, AT1G72140, RTFL10, AT3G19663, KCO2, AT5G51260, AT2G23780,
AT3G52350, AT2G05500, AT3G27331, AT1G01305, HCD1, AT1G65490, AT1G21950, DAZ2, AT4G25310, AT3G63445, CPR1, AT4G13266, AT1G70820, AT2G01560, PHT3;2, AT5G52940, AT2G23067, AT1G69252, AT2G48000, AT5G53144, AT1G12320, CID12, AT4G29020, AT1G29951, AT1G60410,
AT1G74870, AT3G19990, UGT85A7, AT2G33006, NQR, AL7, AT1G33880, AT5G42910, RIC7, AT5G44265, AT3G44120, SINAT2, AT5G03820, TBL38, ASIL2, AT1G15860, AT5G50340, AT5G63168, CYP81D5, AT1G78200, LCR1, DXR, HVA22H, AT1G56385, RECQSIM,
INT2, TRM10, CYCT1;3, ABCB28, AT1G63630, MAP70-3, KT1, MES17, VSR1, MGP1, RTNLB13, GolS4, AT5G04070, AT2G41770, AT1G69160, AT3G29300, AT3G28310, LAZ5, AT4G00130, ACD2, AT3G25150, VGDH2, AGL46, AT2G19150, AT3G04140,
AT4G23080, AT1G53040, AT1G64450, AT4G22940, AT5G22840, AT2G03510, AT4G02830, AT5G39980, NEET, FLA12, AT5G03580, AT2G19180, ALL1, IAA31, AT3G04590, AT3G52610, AT4G30730, AT3G51870, AT2G36510, AT5G38344, SP1L4, AT3G19000, AT4G05630, EGY1, AT1G19835,
ADF5, AT4G21910, AT1G66450, AT1G57570, AT4G10613, BPC6, AT2G36815, iPGAM2, CYP702A3, ACA11, AT5G26850, AT1G76878, DEX1, LBD29, AT1G11390, AT3G62499, AT1G66045, SDH8, RRTF1, AT2G34670, AT3G25190, AT1G54920, SD1-13, AT5G44760, AT2G43090,
AT2G01990, LSU4, AT5G09345, ERF71, AT1G22720, RPP13, AT3G60580, AT4G30180, AT2G47550, AT3G28690, AT1G14020, AT5G44270, AT5G21130, AT5G04250, AT1G19394, AT1G10530, AHG1, LECRKA4.3, KEA5, ZIM, FUT10, HAF2, MIR167d, AT3G14060, TGG2,
bZIP4, AT3G25490, BGLU16, AT1G23680, LTPG2, AGL21, AT1G44120, TPR8, AT5G52780, RABA1g, AT1G67850, PP2-B4, AT1G70180, LTI78, AT3G59590, TBL27, SKS2, SDG2, CPK1, AT3G59330, NADK2, AT2G38255, AT2G44430, AT5G01380, AT4G39360,
AT5G26110, HHP2, AT1G72780, AT1G50659, EXPA24, PUT5, PAB3, ATPK7, AT3G18680, AT1G75260, AT5G56430, CYP96A9, RAC6, CPK32, AT1G43665, TIFY10B, AT4G29690, EPF1, FOLB3, AT5G23750, EML1, AT3G13010, AT1G48870, AT1G68585, BGLU3,
AT1G05450, AT5G14850, ROT3, AT1G12590, AT5G37351, AT3G18180, AT4G22090, AT3G27416, PPa4, AT3G22810, AT5G65320, AT5G02460, RPL27AB, BGLU12, Kin3, AT5G54360, AT5G51780, PYL13, AT4G18375, BIN4, AT5G15780, AT1G75050, EXO70H3, GA2OX4, AT1G02210,
AT1G67148, AT1G33925, ATMDAR2, AT1G34520, AT2G23171, EDA2, AT5G12880, LCR26, AT3G51140, TBL32, AT3G02555, AT5G03620, XIH, ATSAC1, AT4G14280, IQD16, AT4G21570, BCAT7, EMB1586, AT3G13760, AT3G46860, IDD5, AT4G12450, LUL4, AT2G27850,
SK 11, CYP93D1, AT2G37530, AT4G35837, AT5G48470, TAT7, AT5G02940, AT5G42110, AT3G04721, AT1G17570, EXO70G1, CES101, SERK1, ATR1, AT1G13609, EMB2769, MIOX2, NAM, AT3G18060, AT1G13230, AT2G18780, BRG3, AT1G51090, CDT1A, PDS1,
MKK2, ABCI19, AT3G17540, AT4G27850, DUF 10, AT4G09100, AT2G31110, FIM5, AT4G28703, GRF8, AT5G46595, bZIP68, AT5G51400, AT1G56210, MDAR4, AT5G52710, emb2410, LPPepsilon1, AT3G18773, AT2G34910, GLB1, PDK, AT5G53030, AT5G64220, WIH1,
TH7, scpl20, AT5G14860, FLS5, CDR1, GR-RBP2, EDA8, UMAMIT21, AT3G46420, DGL1, AT1G46912, AO1, RUP2, RRP41L, AT5G40470, AT2G43250, ATG8B, AT3G29240, AT2G38100, GAE1, AT3G56670, CSLG3, AT5G16375, EMB2219, AT1G33100,
PUM11, WRKY3, scpl26, HSP60, AT5G67488, FSD3, AT4G07965, AT5G38370, AT1G16940, AT1G17330, AT3G17155, AT5G04860, AT5G54870, AT1G18170, emb2204, ATHB13, AT3G62990, AT1G50100, AT5G20740, PAC1, PP2-B2, AT1G30640, AT3G14220, AT1G30925, SGA2,
UBP12, IPT9, DGL, AT3G59415, AT4G22050, RLP35, CPL2, AT2G40435, AT2G28150, AT3G57710, AT2G14846, AT3G45740, AT1G31840, AT1G07705, sks13, AT5G53020, AT2G04060, CIPK23, MTO1, AT5G27880, FED A, CARA, AT2G02880, CYP96A14P, ELP1,
AT1G49960, AT4G17483, SIK1, HDG4, EXPA9, AT2G02023, MES4, AT5G07430, AT1G49180, AT5G42140, VIM1, AT4G34670, AT3G10015, AT2G31730, ABCC6, SIM, AT2G39650, NS1, AT2G29060, AT3G07310, AT1G64235, CYP71B26, AT3G22180, FBA4, AT3G55070,
AT2G25270, EXL7, MKP1, AT1G61490, AT5G36230, AT1G51405, RD28, AT1G13607, AT3G16060, AT1G26170, AT2G10537, AT5G15480, AT3G02890, AT5G63700, PC1, MEF9, CYP78A9, AT5G49015, GI, AT5G39365, TFIIS, AT3G11405, AT5G03390, AT4G20880, AT3G49142,
AT1G52870, AT2G25280, AT3G25060, ABR1, PDIL1-1, NAD-ME1, AT1G11360, AT1G22700, AT3G46585, RLK4, MPK5, AT3G18620, AT3G45110, PUR5, HDG8, AT1G20015, MIR169l, AT4G38780, AT2G36810, MTHFR1, AT1G50970, AT3G11500, AT5G06380, AT4G08790, AT5G11660,
AT3G54270, BZO2H1, RHC2A, MIR417, CB5-E, AT5G01200, PWP2, UNE7, GA1, AT2G13510, AT1G33265, EDA40, AT4G17100, AT2G31790, AT1G53980, CKX7, AT1G05290, AT2G39920, RUL1, PDF1.2b, AT3G60420, AT5G35950, AT2G32235, CPSF73-II, AT3G08030,
AT3G17550, AT3G43220, COBL6, GAD2, AT2G42990, RLK902, AT4G23470, AT1G53710, AT1G21000, AT4G36960, SMP2, AT4G09965, WOX13, AT3G23605, AT3G52240, AT2G36180, AT3G30460, AT5G37030, AT1G23200, ATS3, AT2G14850, AT1G67035, NUDT17, AT3G45940, AT5G15000,
AT2G42290, MC1, DRP3A, AT1G04555, LCR21, AT2G18830, AT2G14115, SNRK2.10, AT3G07820, AT4G36850, AT2G23650, GRP9, PERK15, VPS28-2, AT3G49000, AT5G11980, AT1G26916, AT5G44720, RR13, AT5G01720, AT1G79300, AT4G14415, COR15A, NOXY2, PROPEP2,
AT4G12115, CPD, AT1G61280, PGSIP3, TAS1C, EXT13, QKY, ACI1, FACT, EP1, AT3G15480, FER3, OLEO3, AT1G74470, AT1G04330, ATPI4K ALPHA, AT4G18260, AT1G70360, COPT3, AT1G55380, AT5G55110, AT4G25900, AT1G68220, AT3G42725, A/N-InvB,
CYP76C2, CAD9, AT5G10590, U6acat, AT3G12870, HDA6, RKF3, AT4G31805, AT3G15710, AT2G23970, PUB8, AT1G74010, ATDOF4.2, AT5G47060, AT1G67105, AT5G14480, AT1G54440, APT3, AT1G77800, TSF, AT5G20640, AT1G03560, AT3G18410, MIR869, AT4G39930,
ANNAT3, TCP5, DCL1, HDG11, AT1G80520, AT1G51300, AT4G33810, AT1G78830, AT1G10640, iqd32, AT2G20400, WRKY47, AT1G16450, ARI16, TH9, AT5G64640, SNM1, AT1G26790, AT1G04800, AT5G10410, AT2G05970, AT2G37200, AT2G42480, AT5G06685, AT2G23700,
AT1G75090, AT5G38820, MIR862, NPH3, AT5G19060, AT1G06890, AT2G13463, PIL5, AT5G65170, TT10, LSM2, GLR3.4, LHB1B2, ZFHD1, AT4G12870, scpl1, AT1G73940, GAE5, AT4G10160, AT5G02910, MIR169k, AT2G24834, AT3G44850, AT3G31910, MTA,
BSK9, AT5G46000, AT5G10620, AT2G07280, AT3G19920, CLE2, LpxA, ATXR5, C/VIF2, AT4G03040, AT1G52170, AT5G42610, AT5G40275, MIR167a, AT2G29628, AT1G67875, ATSYTF, AT4G15460, AT1G65950, AT3G57280, AT4G22753, AT5G50995, AT1G31875, UMAMIT14, SRP3,
AT1G19620, LBD8, EMB2794, PCFS4, AT1G60630, AT5G54460, AT5G62800, AT3G05990, HFR1, FIB1, PCAP1, IRX9-L, AT1G28304, AT4G26670, RABA1b, STIPL1, UCH3, AT3G50650, GLR5, PAP13, AT3G29230, AT2G02400, AT2G26610, PIP3, AT2G28080,
AT4G11911, FIP1[V], HB33, AT5G55050, AT3G18260, Tic20-II, AT4G34960, AT2G20721, AT4G18690, AT1G02380, AT3G20362, HSC70-1, AT5G50290, ACBP1, AT3G27250, SCPL7, AT3G26590, AT3G15605, RIPK, BT2, GAD4, AT3G52480, MEE50, AT3G20460, SMAP1,
LON3, AT1G68160, RL6, AT5G40410, AT3G13690, AT4G10860, AT5G13917, MYB45, UMAMIT29, AT2G15555, AT1G12020, MYB49, SNF4, AT5G03880, AT1G27210, RGL2, RHS16, AT4G01897, AT4G26130, CBSX3, AT4G08876, CYP71A15, NADP-ME1, AT1G68780, AFB5,
IGMT2, AT3G45800, EMB1006, ARI14, PBD1, ABCG40, CYP77B1, AT5G06570, AT3G48510, AT1G57660, AT3G23570, AT5G08750, AT1G64880, ESP1, AT5G37040, SHR, ABCG18, GH9A1, PORA, AGO6, AT5G08660, UBP11, CRLK1, AT3G12830, NLA,
CYP708A1, AT5G08540, AT3G01690, AT1G69170, AT5G15940, AT3G15055, AT2G15185, AT1G52620, OTP43, CYP77A5P, AT2G27090, RD26, RXW8, AT4G24840, AT3G22100, NAC097, UNE17, AT1G21320, AT1G67025, AT5G10625, ARAC9, LEW3, AT3G18450, AT4G23882, AT1G24300,
EBS, AT2G36261, AT2G24755, AT4G06536, CRR2, AT1G61440, AT5G11310, AT1G08940, AT5G01440, AT3G24508, AT1G63660, AT1G49980, AT5G18760, CNGC3, AT4G04750, QRT2, AT1G34010, AT2G46375, ZFN2, APD1, AT4G38310, COPT1, AT2G43880, AT5G59845, AT3G13880,
AT2G24170, TRXF1, BT4, AT5G48750, THY-2, ORP4A, AT4G34272, AT3G22020, AT5G49750, AT3G54190, TOC132, SRFR1, CLE22, AT5G51950, GulLO7, PDE331, MYB5, AT2G20618, AT5G26630, AT5G48480, HAM4, CAD1, AXL, RALFL20, CYP94D2,
AT1G61730, AT5G48660, CAB3, AT5G14030, ABA4, AT4G10650, AT1G73780, AT2G30160, AT5G10570, AT1G62870, FRB1, AT5G07572, AT4G39300, CYP735A2, AT1G20910, VHA-A2, AT5G04080, HMGB5, PEX11C, SGP2, AT1G33811, AT5G51845, CAB2, AT1G25300, WAKL1,
AT2G07750, AT2G02900, AT4G14720, AT5G01075, AT3G58580, AT4G27580, CHR38, AT1G51250, AT4G11210, GAE3, AT1G65780, AT2G14690, AT5G07400, AT3G47800, OZF1, AT2G25190, c-NAD-MDH1, IQD5, AT5G07800, HDA15, AT3G30370, MIF3, AT5G01750, AT1G08910, CRF4,
SK19, AT1G57620, NHX5, AT5G66440, AT5G45470, alpha-ADR, AT1G51730, AT3G57890, CS26, AT5G28288, AT3G07760, AT5G11420, AT4G05018, AST56, AT1G76892, AT3G05610, NAC067, AT3G24506, AT1G31485, AT3G62730, OLEO4, AT1G51290, STE1, AT1G21864, AT4G35240,
ACHT4, At17.1, AT5G05598, AT3G48450, RPS9, AT1G72660, SDHAF2, AT1G04650, FLN2, AT3G07660, NIK3, AT2G18860, AT3G45443, AT1G33820, AT3G28230, AT3G19440, AT4G32342, AT5G40348, GRV2, KCS1, AT5G61620, PHB1, AT4G02930, ACHT5, AT5G46720,
AT3G62640, nMAT1, AT1G24130, LCR33, GulLO4, PGA4, AT3G26100, AT3G05640, AT3G16670, EMB2762, AT5G22820, AT5G52650, AT2G18670, AT5G54860, AT2G31220, scpl25, RS2Z33, CRK37, AT5G12043, AT4G39361, RPS10, bZIP1, NET1C, AT1G10750, AT1G14240,
AT3G21371, BGAL1, AT5G15790, AT2G28671, AT2G22790, MES10, AT1G16858, AT5G26114, UNE15, CP1, AT5G22210, AT4G08310, AGP4, AT2G07363, ENODL4, AT1G06320, YUC10, SFC, AT1G30800, AT5G57670, AT5G44470, AT2G43320, AT3G57120, AT5G47980, AT4G14740,
AT5G41560, AT1G02080, AT3G01190, AT5G44565, AT5G17380, AT2G31862, AT5G20860, WDL1, ROC7, OTLD1, AT3G51500, SOG1, AT5G66310, AT3G30805, AT2G18940, AT4G15690, AT4G37190, NAC073, WSIP2, CEL2, NHL12, AT3G21210, SYN2, AT3G54060, AT1G15890,
AT1G04171, LKP2, AT3G48380, AT2G40510, ARF10, AT1G50590, AT4G34270, AT4G10450, GAMMA-TIP, AT3G24130, AT1G22120, TBP2, AtATG18a, AT5G59110, ATHB54, AT5G44350, IRE1A, AT3G19850, AT1G70380, EP3, AT2G17723, AT1G21050, AT3G49480, AT1G62790, APC1,
AT3G49610, JAZ6, AT1G50690, AT5G09711, AT1G56220, AT1G55045, AT5G16680, AT1G50120, AT4G29100, AT5G09461, AT3G62735, AT2G34970, NiaP, AT5G14020, AT5G05320, AT2G47440, EMB2804, MYB41, SFR2, AT2G31820, GPAT6, MIR846, KNU, AT3G58200, AT4G37520,
ZFP7, AT3G08600, NRAMP4, PH1, AT4G23670, AT3G55550, AT1G19000, AT2G11623, AT2G20100, SKS6, NRT1.9, NPC2, AT5G14500, CYP705A8, SMT1, AT2G28730, AT2G44195, AT3G51440, AT3G62260, AT5G07710, UGT76E12, AT1G70720, AT4G12900, PHB, AT5G64730,
AT4G25280, GH9B8, CRF11, AT3G32150, AT3G48710, AT1G22767, AT4G23040, STS, AT5G24610, AT1G19960, SUN1, AT3G62650, AT5G11710, AT4G03565, AT3G06240, AT5G66675, AT1G74630, AT3G55430, AT2G39000, AT3G07270, FAD2, TAP38, AT3G23970, NPQ6, MIR164a,
AT3G19200, AT3G61118, ATGRIP, AT2G22510, AT5G18720, AT2G26190, ENGase85B, AT3G16230, AT1G22140, SAG20, AT5G27889, AT3G17940, WRKY27, AT3G57250, AT2G47150, AT1G01540, PAP85, BGLU41, AT5G02570, AT1G29100, AT1G13010, ATL3, AT1G05805, PEX3-1, AT2G30780,
SON1, AT5G13590, AT2G05914, AT1G49560, XPL1, AT1G58090, AT1G29660, AT1G66250, AT2G03230, AT5G58900, RPP8, MIR830, ISA3, AT1G75970, AGO1, AT5G22280, MIRO3, AT3G53342, AT4G35080, BTI2, CYP702A1, AT5G48240, AT2G22530, AT1G26240, AT1G17665,
VIIIA, AT5G61450, AT2G03810, AT2G24592, GAPC2, EIF4G, HIS4, AT3G23930, SAG13, AT1G01355, AT4G33710, KP1, QC, AT2G45685, AT1G60070, AT5G23710, AT3G09010, RNR2A, LACS2, GAUT2, AT1G18980, AT1G53400, AT4G14403, AT1G21975, AT4G02010,
AT4G17612, AT1G69470, CLASP, AGP30, AT5G54130, NAC052, UGT71B1, AT4G13590, AT5G61220, AT2G11462, RFC3, AT2G32415, AT1G71360, AT2G38480, ROH1, RAP2.4, RGP5, AT3G29270, AT5G65274, CCP2, AT1G34560, ASHH4, COL4, OPT3, AT3G12760,
GSTF2, AT5G60250, iqd2, AT1G68552, AT5G55507, AT3G04190, KUP11, STP11, AT3G53820, SIP2;1, AT3G04160, AT5G55830, SPL14, AT3G22070, AT1G50760, AT4G21366, AT3G21352, PnsL4, AT4G28290, AT2G23672, AT4G05540, AT1G30720, AT1G26320, CB5-C, ETO1,
AT3G57830, AT5G46295, AT4G09860, AT3G09620, GGT2, AT4G23520, AT5G03545, AT1G71110, B160, AT5G40400, PYM, PLC4, FRI, AT1G65510, LOX6, PSBY, EMB3105, QQT1, ROPGEF5, AT2G32280, AT3G61898, ARL1, PFD1, AT1G67340, AT1G29530,
AT5G52010, AT3G61700, AT1G05540, AT3G60670, AT2G13125, AT1G29220, DOX1, AT2G22070, AT2G38090, CASP2, PERK4, bHLH071, ADS1, SRC2, AT5G53360, PAB2, UPL7, XRN2, AT4G34420, GIF2, AT5G52720, NHL1, PHS1, CYCA3;3, AT2G37120,
AT5G14350, MAP70-5, LYK2, AT5G55270, AT3G08650, HSL1, RSW10, AT4G22235, AT5G22490, AT3G11950, MC5, MIR822, AT2G18070, AT3G44235, SK3, EMB2083, sks3, CCB3, AT2G36340, AT4G31420, AT1G04425, TUBG1, ADA2A, UGD1, FZR2,
AT5G62210, AT4G29260, AT2G23400, AT1G32140, TPS2, AT5G49060, AT2G42320, AT2G42720, AT5G54010, EDD1, AT2G04280, CESA1, U2.7, NUDX27, AT1G07170, AT5G66755, AT2G44300, AT5G35370, ATSAC1B, AT3G54550, AT5G42320, MIR858a, NTM1, AT1G54420, AT2G03931,
AT1G72160, AT5G45850, AT2G40995, AT2G26692, AT2G28605, RR12, AT3G60320, AT1G62863, AT5G23890, AT4G29360, AT2G21520, AT3G13310, KCR1, AT5G45650, AT1G24610, AT3G03980, AT3G63340, MIR776, SEN2, AT3G12910, GPAT9, NUDX1, RING1B, AT5G57860, AT2G42100,
PHT4;3, AT1G67325, AT1G11860, UMAMIT43-psi, NFU4, AT4G18660, AT3G01324, WAK1, AT4G32510, AT5G44830, DiT2.2, AT4G35840, GEX3, FATB, GH9C2, AT4G32765, AT2G34320, AT4G11550, EXPA4, Prx37, AT4G34630, AT2G26390, CPK30, FZR3, PSRP6,
TAR2, AT1G78810, AT2G21300, BGLU21, PGLCT, AT5G37940, SGF29b, AT1G51530, AT1G80200, AT5G15950, AT5G58300, AT5G56530, AT1G19290, AT2G42980, CLF, AT2G39560, AT1G73050, AT1G33270, COBL8, AT1G20500, ARP2, AT5G01590, AT1G11210, AT5G36000, NDT1,
AT1G34160, NF-YB13, AT3G59000, CLE40, ASP4, HSL2, GSK1, AT1G12620, LCR39, AT1G29780, AT3G61670, AT1G49475, AT1G20970, AT1G15370, AT3G20870, SIS, AT2G43860, AOX1B, AT1G49420, AT2G25070, AGL81, AT3G02320, PGSIP7, AT2G40233, AT3G24210,
FAC1, AGL97, AT1G52060, AT4G06676, UGT85A5, AT3G02315, AT1G11362, AT5G42930, NDB1, AT1G30080, VAG2, AT2G30850, AT2G01913, PUX1, ERD3, PEX6, MIR868, ECT2, GLX2-1, AT1G78040, AT2G13295, Phox2, AT5G47900, PELPK1, BAG1,
TPD1, DUT1, AT3G43750, AT4G00893, AT4G27280, AT1G22250, EMB2743, MAPKKK20, BGLU44, AT4G26660, MGT9, AT1G06840, AT5G41420, AT2G18890, AT1G23650, HMA5, AT4G12617, AT5G36260, AT1G64360, NAC069, AT4G15960, AT2G22620, GGP3, AT5G65550, AT3G59680,
AT5G53490, IRT3, PEI1, NAC084, AT1G51645, SAMDC, 2-Cys Prx B, GPT1, AT5G10340, AT1G63730, TIP1;3, BRI1, LCR25, AT3G10590, SPT, SDR5, ATG3, MAPKKK13, AT3G21950, D27, AT2G47120, AT5G43480, DEG3, AT2G10940, AT5G40945,
MIR161, AT5G62830, UBC9, TLP11, AT4G02555, AT2G25409, TRM21, AT3G54200, AT1G44835, AT3G63210, AT2G21195, AT1G76110, ATARD2, AT2G45434, AT2G28920, AT5G03100, TOPP9, EXL4, PPa5, CYP88A3, AT1G55820, AT2G01480, AT5G54580, AT5G10390, AT1G71420,
AT4G23030, GOS11, PIP2B, CNGC15, AT5G60310, AT5G16120, AT3G51190, AT4G19050, PIL2, PAP27, PME31, AT3G30540, FRS8, AT4G01023, RLP4, AT1G29670, SPK1, TK1b, AT4G35850, AT5G56610, AT2G27780, AT1G68730, AT1G69587, AT3G07500, SEP3,
AT2G47830, AT5G62460, AT3G16432, AT1G57730, AT4G11810, AT2G27950, AT3G14170, AT4G30540, AT3G53965, ATO, AT2G07190, TMT2, SK12, AT1G07560, HSP70, AT5G41490, GPS1, ZFP8, LGT8, AT5G19720, AT5G55140, SCRL20, CLE44, UMAMIT41, RHM3,
ERD2B, AT1G08180, AT1G51350, AT2G18162, CLE19, AT4G19870, AT5G38300, AT3G48860, VPS35A, AT3G29785, RMA1, BBX29, AT4G32460, NAC004, AT5G43190, AT5G27220, P5CS2, AT1G64870, SQS1, AT1G10652, AT4G34280, AT1G60380, AT1G75800, MDO1, AT3G13228,
AT1G37010, AT2G46900, GLR1.3, EMB1467, AT4G30975, CIP8, CW14, AT3G53670, YAB2, AT4G01595, CW7, TOR1, AT3G46990, VGDH1, AT2G27505, AT1G10865, DNF, AT4G01000, SPS1, AT3G27770, AT3G25750, AT1G30580, AT2G44130, PIRL8, AT2G01710,
MKK8, AT5G47400, AT2G42110, TCH3, AT3G22970, DELTA-TIP, GAUT15, AT1G57613, AT5G15700, AT3G32130, AT1G04840, AT1G16930, HMGB6, AT2G18690, AT1G17230, OEP80, AT1G07190, ESC, CYP86C2, AT3G03040, AT3G50290, AT3G01810, AT4G18340, AT3G02620, AT1G20480,
AT2G18220, UBA1A, WAVH2, IDD11, AT1G11110, AT1G30350, AT1G63250, AT5G50450, AT5G13560, RBL5, AT5G51110, TPS21, AT1G71020, AT1G32580, AT4G23205, AT1G68070, ELC, ABCC1, AT2G36410, AT1G13390, AT3G24780, AT5G64320, ChlAKR, AT4G09950, AT4G13530,
AT3G28480, AT3G13980, EXO70D1, CAD2, AT1G71080, AT2G32487, AT5G59610, BGL2, AT4G24820, AT1G33610, ALPHA-SNAP2, AT2G07521, AT1G48830, AT5G08050, LOX2, CLPS3, AT5G41660, AT5G50345, AT1G65180, AT4G34220, AT5G08305, AT5G50220, ANK6, AT1G67780, AT4G25600,
AT3G55900, MYB70, AT5G12110, LOL2, RR22, AT3G45070, ATK5, B ALPHA, AT4G22900, CYP81F4, WPP1, AT2G01690, PYL10, ICK1, CEV1, GPX2, AT1G33260, CRK39, AT4G19830, PGR7, AT1G44960, emb1273, LGT9, AT3G43840, AT5G46520,
AT4G16560, AT3G63240, TBP1, TAS1B, KT5, WOX12, AT1G27820, AT1G72170, AT2G36950, AT5G03830, AT1G14455, DUR3, TRM9, AT1G53790, MRE11, MLO4, GH9B15, ALMT9, AT3G55672, AT2G28220, AT1G11120, AT1G10100, AT3G07950, ABCI9, BME3,
BBX12, BZIP27, AT3G22520, AT2G33435, AT2G35310, COPT4, AIL7, SDT, SGF29a, AT2G33420, AT3G45320, LOS4, IMPA-1, AT2G18917, PGL5, AT1G36980, AT4G32870, UMAMIT26, AT4G22860, AT2G25697, DMS11, AT1G53420, TSB2, AT5G23910, AT3G55677,
RKD1, VCL1, PMD2, RD21A, GolS7, AT5G41620, AT1G60820, AT5G62420, AT2G42140, LBO1, AT5G03890, AT3G60961, NAC001, AT5G50011, EIN4, AT5G23930, HA7, AT2G44581, AT1G28580, GLR2, HS1, AT3G01350, AT5G55132, AT5G11470, AT1G66110,
AT1G78460, MOS14, HAT9, UBC35, ENT7, AT4G33860, NUC-L2, AT1G70970, AT4G18330, AT4G29580, HIPP25, TH8, AT5G48385, AT5G09380, AT4G22870, AT2G12905, AT3G46210, INT1, AT1G79720, GH3.17, AT1G01440, AT4G26830, NF-YA8, CKB4, AT3G51210,
RHS6, AT4G35165, NAC016, LEA7, CCR1, AT4G02480, IAA8, MYB117, AT3G06950, MRLK, AT3G51265, AT1G11500, AT5G16486, AT5G42504, AT3G11830, THIC, AAP7, AT1G60060, AT5G02815, AT4G26485, AT2G41380, AT5G42235, LSH6, AT1G17360, GATA12,
UMAMIT3, GPP1, SCRL23, AT4G13330, AT5G09975, 4CL8, AT1G54310, AT1G77780, AHL20, SNRNP-G, LUL3, HAF01, AT4G27270, AT1G22960, CMT1, WRKY42, AT3G08980, AT5G58030, AT3G53080, AT1G30320, AT3G52500, CDKE;1, AT1G68570, AT4G17250, AT3G55910,
AT4G18250, AT5G62440, SYP41, AT5G47435, ALIS5, AT1G77790, AT2G03500, SRF5, MYB107, ROP10, AT3G16712, AT3G49080, MOB1-like, AT3G01430, AT2G46140, AT5G65305, AT4G13760, AT2G19980, AT4G32440, AT3G60490, CSLG1, AT1G29450, ADS2, UTR5, AT2G30690,
AT2G41225, CLE26, AT3G19370, AT3G44150, AT2G42030, AT3G59650, XIB, AT1G64500, AT5G22550, AT2G35790, RKD4, APO1, ARF13, LCR57, RPS5A, AT2G05050, AT1G20640, AT5G58930, AT3G02160, AT4G07786, AT2G18590, AT4G24644, AT4G37432, RBCS1A, CYCB1;5,
AT5G46810, CDS4, CPL1, AT2G15560, HOL1, AT3G58300, AT3G05430, NAC007, AT3G59070, TBL18, AT2G12190, RAN1, NFU2, AT1G75420, AT5G53620, SHT, AT5G09462, XTH28, AT1G79480, AT5G19095, AT1G71870, HIS1-3, AT4G13270, AT5G44090, CLE10,
AT3G19300, FRS4, AT2G27710, AT3G13370, CAND1, TPPE, AT1G65270, USPL1, CYP89A7, AT5G64572, HMA3, AT5G10950, AT5G06370, AT5G23405, AT3G06778, AT3G55680, AT1G53110, DHAR1, AT5G39920, AT1G19376, AT5G25580, DAYSLEEPER, AT4G22400, AT4G13710, MIR166a,
AT1G76220, SCPL45, AT5G25330, AT2G26750, AT3G55540, AT2G43440, AT5G64450, ARF6, AT2G19360, MIR319b, GLTP3, AT2G18010, AT1G70960, AT2G24615, WRKY6, AT3G14430, HB-7, AGL93, AT1G18871, AT5G62080, AT4G19570, ABCG31, AT5G42655, AT1G46984, AT4G31130,
AT2G13450, SEH1H, ADS4, AT2G14710, TADA, AT5G43830, AT1G07550, AT5G24650, EPC1, AT4G24050, AT5G45540, AT4G29033, AT2G32240, EXPA15, SHA1, AT4G30230, HSFA9, AT1G64107, AT2G26500, AT1G27250, AUD1, AT2G01070, AT5G24940, AT1G80970, GATA27,
AT4G26340, AT2G29370, AT1G70985, AT4G32590, AT1G12530, CRK42, AT1G52670, SPL11, AT5G40900, AT3G29830, AT1G28160, AT2G32760, AT5G08440, CYP721A1, AT1G28090, AT2G43450, AT1G53690, AT4G16045, PLL1, AT2G31390, MIR319c, AT3G46890, AGL30, AT3G24530, AT5G63070,
AT3G27480, AT1G21010, AT1G23780, ABCG29, AT1G54980, MYB10, AT5G37160, AT4G23460, AT1G10490, UCC3, SCPL13, GLL22, AT4G32390, AT1G03720, AT1G14430, AT1G27430, AFH14, AT4G31340, LHCB2.2, HUB2, OBP2, AT3G24640, AT1G29020, AT5G61530, NAPRT2,
AT3G27350, NADP-ME2, AT1G52630, AT4G32820, TMAC2, BRL1, emb1211, emb1129, AT3G15440, CLO4, AT2G29065, AT3G44090, NRPB8B, AT2G26110, AtSPO22, AT1G16020, BT5, AT2G16360, AT2G24545, AT5G44080, AT5G67090, AT1G13130, IMPA-6, AT5G43690, AT3G48180,
MYB19, AT5G39520, AT5G06480, AMSH3, AT5G55560, AT3G58630, RGA1, AT3G26890, AT5G54150, AT5G37990, GUT15, MC7, MAKR5, AT5G48465, AT5G60022, AT3G50150, AT3G23450, CDF3, MIR405d, AT5G06125, AT5G16070, AGL8, CPZ, AT3G47110, INO,
AT4G21705, AT5G13920, CBL3, EXL3, AT5G44060, P4H5, AT4G23000, ATMPK13, WOX8, AT1G27090, AT2G17160, AT1G61450, AT2G05760, AT1G80930, OPS, AT5G19257, AT5G13100, AT3G25430, AS2, GH9B11, AT3G26460, AT3G54580, CSLA02, AT1G20880, AT4G11211,
AT2G29000, AT3G04350, AT2G42040, RLP5, AT3G29180, AT3G11402, AT1G21440, AT4G08690, PTAC15, CYP710A2, AT1G45100, HA6, AT5G62780, AT3G55180, MEE65, AT2G31218, CRF7, ICR1, AT1G08310, ABCG7, NPC5, PTAC2, SESA2, AT2G36440, AT1G25472,
AT1G11700, BIGYIN, AT5G45450, KUF1, AT3G61360, CRK38, AT3G55170, ACS9, AT4G21880, CHI, AT3G19235, AT5G09480, TET11, AT1G43630, AT3G42628, AT1G21928, AT2G03780, TOC1, RGLG2, AT2G21480, CYP705A5, ISA1, AT1G28240, AT2G27790, AT4G05497,
AT4G29520, AT3G13040, AT1G07580, BGAL2, AT1G13755, AT2G17320, AT2G04515, YSL3, AT5G41450, AT1G19840, AT3G32930, AGP23, AT5G50361, AT1G05140, EMB3123, HHP5, AT3G03920, AT3G10035, AT4G13265, AT4G33930, CPK27, AT1G19680, AT1G03340, AT3G15358, AT1G71900,
AT3G01570, AT1G66220, TPK2, AT1G72460, EXO70H7, AT5G39370, AT1G20220, AT1G58025, AT1G29952, LCR31, OST1, AT2G24460, eIF6B, AT5G64910, TUB5, AT2G47880, AT3G47210, DMR6, LCR82, AATP1, AT3G50730, AT4G23880, AT4G14622, ABCE1, AT5G09460,
HESO1, BBX30, ABCF2, AT4G36770, AT3G44785, NAC038, BNQ3, MPK19, GNC, AT1G15470, WOX10, SNL4, AT5G14700, VAMP714, AT5G47130, AT1G17150, ERF12, AT5G55340, AT2G30090, AT2G03490, CML11, AT3G19520, MIR395f, LYC, TAS3,
BRL3, CYP94C1, AT4G11655, AT3G05152, NF-YA5, GALK, NPSN13, COPT6, GGPS4, AT4G38790, CIP1, CYP86C1, AT2G46690, LBD27, AT4G30090, RBOHA, SNOR30, AT3G21620, CDG1, AT2G27680, LSD1, AT4G35150, AT2G26680, AT5G17470, AT5G55290,
AT3G47830, SDRB, HCEF1, AT4G08910, cPT6, AGO5, AT4G24710, AT4G22730, AT5G17080, AT5G22620, AT3G56550, AT3G57970, AT5G56390, HCF164, AT2G46540, AT1G09794, AT5G46417, AT5G61370, AT1G51120, AT5G05890, AT4G31875, ATSYP24, MGT2, AT3G20930, BSK7,
AT3G45530, AT3G26235, AT1G24210, AT5G27440, AT3G20395, AT3G15490, AT5G64090, AO4, AT4G17810, PPC4, AT2G25185, AT5G19172, AT1G23150, AT4G18030, AT3G24850, AT2G46380, AT2G24470, RFC1, AT2G31432, CLH1, ABCG34, AT3G62570, PMEI2, AT2G01210, GUS2,
AT3G58260, AT1G24010, AT5G14720, AT2G23440, MUR3, AT1G35365, AT3G16880, NPR1, AT4G23432, RBP31, RH20, XTH14, AT1G69360, AT5G26848, KMS1, AT3G07640, AT5G40860, AT5G57181, AT3G13226, AT5G51730, PAB8, CYP71B37, AT5G62140, RRA3, AT3G01230,
EXPB4, AT5G61800, AT4G02630, AT5G60610, UBC4, AT4G37110, SETH6, PAO5, AT3G23940, CYC3B, AT1G27120, AT3G46668, HIR1, RALFL13, AT1G52415, MEE53, AT2G39980, AT2G32020, XXT5, VTE5, GASA5, NIP1;2, AT4G12950, SWEET11, CYP98A3,
AT1G28770, SPL10, PDV1, AT2G27940, SP1L1, XI-I, AT3G03330, AT2G21420, AT2G13720, AT1G07160, LCR, AT1G30190, AT5G48110, BSK5, AT5G52430, AT3G60800, AT2G22482, AT2G46250, ULP1D, AT5G48270, AT4G28020, RHB1A, AT1G49700, AGL14, AT4G01460,
AT4G29590, TRM23, AT1G68820, CuAO1, AT4G29070, AT4G39820, AT5G05600, TLL1, AT2G17540, AT5G02580, AT5G20890, AT3G09250, SZF1, AT2G30430, AT3G03870, MPK2, ATG2, MIR406, AT4G08455, ABCB14, FTSZ2-1, AT4G17000, AT2G43110, AT4G11170, AT4G23950,
REM1, AT5G25265, bZIP44, AT2G21560, GIL1, AT5G54090, AT5G55210, PGP10, DGK7, CRF3, AT5G66800, PTR3, CMT3, AT1G09650, AT4G12810, AT5G13090, ACR4, NAC065, MYB97, FLA3, FIS2, AT5G48360, AT1G29540, SCRL16, GH9B10,
TRM33, AT2G40500, AT1G19010, AT5G09940, AT1G55030, AT2G20465, AT3G26000, TCP11, AT1G51355, AT4G12060, SRF7, GLUR2, ckl10, RALFL30, AT5G05420, AT1G30600, MED8, AT1G71910, AT3G42780, AT2G25312, SLP2, GLP10, AT1G64065, AT4G23730, AT2G38630,
PP2-B12, PSD3, UMAMIT27, NAGS1, AT5G48605, AT4G21450, AT4G36052, AT2G47280, AT3G62620, AT5G64590, AT5G24890, AT5G66950, bHLH104, AT3G53970, AT2G03350, AT5G22930, AT2G01740, CRF9, AIG1, PMAT1, GDPD2, EMB93, AT5G46010, AT5G66053, AT1G22630,
AT4G03370, AT2G01410, AT3G11505, AT5G40310, SCRL25, AT4G39900, AT5G27330, AT3G08762, AT4G20820, COBL10, KUP6, EMB2816, AT5G07315, AT2G36295, XGD1, AT3G49630, MEE8, AT1G68200, AT1G61910, AT4G22250, AT3G08780, AT3G28440, AT3G08790, AT1G03570, AT3G53940,
ZF1, PERK9, MYB72, AT3G58360, XERICO, AT3G43240, CDF1, FBH1, SAH7, AT3G43520, AT5G60650, Tudor2, AT5G53500, AT5G10525, SCRL2, AT3G49980, hemb2, CML30, AT5G27930, GSTU21, AT2G23520, AT3G60090, MIR166d, AT1G24650, AT2G40260,
AT5G42310, PLL2, AT1G42960, MIOX4, AT1G43005, NAC099, PIP5K5, AT5G42660, AT5G05190, AT4G29620, AT5G50780, AT4G08210, AT3G56810, CLE20, AT1G78820, AT5G60710, AT5G25400, ARGAH2, BGLU10, AT3G14380, AT5G05070, AT1G22010, ROP2, AT3G62336, AT1G62520,
HSP91, AT1G54790, AT5G42330, AT4G00070, AT1G72210, AT3G26700, AT2G23230, AT2G25520, CCD8, AT1G19715, AT5G09390, AT3G55790, RLP52, RecQl3, AT4G13320, AT5G63390, IDL3, ORP1A, AT5G17700, BZO2H3, AT1G72550, ALB1, KCS8, PDIL1-4, AT1G60830,
CHX17, TCP15, AT2G37435, AT2G43261, AT2G35810, BGLU18, ROF1, AT2G45100, AT5G40720, YSL2, AT2G02515, AT1G72070, AT5G24790, AT3G30390, ARLA1D, AT2G20595, IPT5, AT5G28160, AT1G12665, AT3G50550, UBC3, AT4G34480, MES15, AT5G26620, AT5G12450,
ATPMEPCRD, AT1G71840, AT1G44180, SMC5, CYP705A9, AT4G24170, AT4G12530, CBP60G, DRP4A, AT3G52742, MYB99, AT4G15660, AT1G05020, AT3G13335, AT5G61110, AT5G63065, AT3G53775, AT5G47510, AT2G36895, AT2G05260, ERD2, AT5G11400, PNC2, PMR5, UMAMIT47,
NAC011, DAR3, MAP65-1, AT4G38070, CHX25, AT1G54850, AT3G54310, AT5G48730, arpc2b, RDUF1, PGR5, AT2G35730, AT5G66520, AT2G33793, AT5G63260, Cpn60beta2, MIR413, AT4G18450, AT2G42150, CYP94B2, AT4G35510, ALDH5F1, AT5G60615, LACS7, AT1G73325,
AT2G30300, NAP1;4, tny, AT4G38760, EMB2247, MYB1, AT2G44940, WHY3, AT4G28690, TRB1, MIR165b, FH3, DHDPS1, ERF73, AT4G33985, AT2G32970, AT4G29370, AT2G40580, AT3G57470, TOC64-III, UBP3, AT2G06095, LPAT2, AT2G14830, AT3G49150,
BCA3, UTr7, AT2G39270, AT1G10610, AT4G11570, AT1G49832, Pnsl5, GONST5, UBP15, WIP2, PEX5, AT4G08520, PP2-B6, LDL3, AT1G49610, RLM3, AT2G21190, LCR45, ATCTH, AT5G18980, AT3G12860, AT5G67140, HMT3, AT1G54400, AT1G49290,
BAM5, AT5G24490, AT2G40360, AT1G68600, AT5G43390, HEMD, AT5G18090, HEC2, PIP1B, AT3G20340, SQE3, AGL34, AT1G70500, AT2G28330, AT3G01630, AT2G30960, AT3G53560, AT2G01800, AILP1, PYE, LARP1b, HSF A4A, AT4G39690, emb1507, AT3G44780,
AT1G42980, CESA10, AT5G61540, MYA1, CYP703A2, CYTC6A, AGO10, NIP4;1, AT2G30985, NIT4, IND, CYP706A5, AT3G20365, AT5G65440, AT4G16360, AT3G03580, AT4G28240, AT4G33640, AT1G62070, AT3G50790, AT1G76620, AT2G27430, TTL, AT4G22517, TPS04,
RLP24, AT4G31100, DCL3, AT2G25690, AT3G43610, CAM4, AT4G10470
